positive regulation of dopamine receptor signaling pathway
Macaca mulatta, Gene Ontology annotations

Any process that activates or increases the frequency, rate or extent of the dopamine receptor protein signaling pathway. A dopamine receptor signaling pathway is the series of molecular signals generated as a consequence of a dopamine receptor binding to one of its physiological ligands.

Identifier: GO:0060161
Synonyms: positive regulation of dopamine receptor signalling pathway
Parent terms: is a positive regulation of G protein-coupled receptor signaling pathway; is a regulation of dopamine receptor signaling pathway
Regulates: positively regulates G protein-coupled dopamine receptor signaling pathway
Child terms with annotated genes: positive regulation of adenylate cyclase-inhibiting dopamine receptor signaling pathway (1)
Aspect: biological process
Evidence codes: IEA electronic annotation

Genes annotated directly (2):
- CAV2 (caveolin 2): involved in, IEA
- LRRK2 (leucine rich repeat kinase 2): involved in, IEA

Further genes annotated to more specific terms (1):
- PRMT5 (protein arginine methyltransferase 5)
